Gene list: GOBP_POSITIVE_REGULATION_OF_T_CELL_DIFFERENTIATION_IN_THYMUS
Species: Homo sapiens
Database: MSigDB 2026.2.Hs, GO biological process
Description: positive regulation of T cell differentiation in thymus
Exact source: GO:0033089

Members (7):
TESPA1, IHH, VNN1, RASGRP1, SHH, ADAM8, GLI2
